# Bacteremia

Organism: Homo sapiens
Source: Harmonizome dataset DisGeNET Gene-Disease Associations
Set type: disease
Association: gene-disease associations curated from genetic association studies
Measurement: genetic association by data aggregation from genome-wide association and other genetic association studies

An infection that has as part bacteria located in the blood. (Infectious Disease Ontology, IDO_0000506)

Genes (228):
ABCC2, ABCG2, ACKR5, ACP3, ADAMTS13, ADRB2, ALB, AMBP, ANGPT2, APBB3, APRT, ARRB2, ASAP1, ASAP2, ASPG, ATXN1, B2M, BAG1, BRAP, BRD4, BTBD8, C3, CALCA, CAP1, CASP1,
CASP3, CAT, CCL11, CCL2, CCL3, CCL5, CCR2, CD248, CD68, CD74, CD99, CDON, CFH, CHI3L1, CHPT1, CISH, CLDN1, CLDN7, CPB2, CPE, CRP, CS, CSF2, CSF3, CSH1,
CSH2, CXCL1, CXCL10, CXCL8, CXCL9, CYLD, DAPK3, DEFB1, DEFB103A, DEFB103B, DEFB104A, DEFB104B, DEFB4A, DEFB4B, DFFA, DHDDS, EDN3, EGF, EMP1, ERCC8, F12, F2, FN1, FOXD3, FUT2,
G6PD, GALNS, GAST, GLI1, GLRX5, GLS2, GPSM1, GRHL2, HACD1, HAMP, HGF, HLA-DRA, HMGB1, HSPA9, IARS1, IFNA1, IFNA13, IFNAR1, IFNG, IGF1R, IL10, IL12RB1, IL15, IL17A, IL17D,
IL18, IL1A, IL1B, IL1RN, IL2, IL23A, IL33, IL6, IL7, IMP4, IMPA1, INSRR, IPO4, IRAK4, ITGAM, ITGB2, KAT5, KCNMB1, KLHL1, LAMC2, LBP, LCT, LNPEP, LOC105371045, LTA,
MAP2, MAPK3, MARCHF2, MAU2, MAVS, MBL2, MFAP1, MRPS30, MRTFA, MSR1, MT-CO2, MTPAP, NBEAL1, NFKBIE, NHS, NLRP3, NOD2, NOS3, OCLN, P2RX7, PAGR1, PAPOLA, PCSK9, PDAP1, PGLYRP2,
PGLYRP4, PHB2, PHF20, PIP, PLA2G4A, PLAT, PLG, PRF1, PRTN3, PTGS2, PTPRG, RAB3IL1, RAG1, RARB, REG3A, REM1, RNASEH2C, RPS19, RTN3, SAFB, SAG, SCD, SEA, SELPLG, SEMA6A,
SERPINB6, SERPINE1, SERPING1, SET, SETD1A, SFTPA1, SFTPA2, SGSM3, SH3BP4, SH3BP5, SHH, SIL1, SLC25A1, SLC9A6, SMUG1, SORBS1, SPESP1, SPP1, SPPL2B, SRA1, SSRP1, STAT4, SUFU, SUMF2, SYCE1L,
TAFAZZIN, TAT, TEK, TFF2, TGFB1, THBS1, TIMP1, TIRAP, TLR2, TLR4, TLR5, TLR9, TNF, TNMD, TRPA1, TUSC2, UBAC1, UMOD, UROD, VEGFA, VIM, VIP, VPS51, VTN, VWF,
WDHD1, XRN1, ZFP36

Link: https://www.disgenet.org/browser/0/1/0/C0004610
